Set: Positive Regulation of Sodium Ion Transmembrane Transport (GO:1902307)
Species: Homo sapiens
Database: Enrichr library GO Biological Process 2026
Set type: genes annotated to a Gene Ontology biological process
Resource: http://www.geneontology.org/

Genes (14):
- ATP1B1 (ATPase Na+/K+ transporting subunit beta 1)
- ATP1B2 (ATPase Na+/K+ transporting subunit beta 2)
- ATP1B3 (ATPase Na+/K+ transporting subunit beta 3)
- FXYD1 (FXYD domain containing ion transport regulator 1)
- FXYD2 (FXYD domain containing ion transport regulator 2)
- FXYD3 (FXYD domain containing ion transport regulator 3)
- FXYD4 (FXYD domain containing ion transport regulator 4)
- FXYD5 (FXYD domain containing ion transport regulator 5)
- FXYD6 (FXYD domain containing ion transport regulator 6)
- FXYD7 (FXYD domain containing ion transport regulator 7)
- NOS1 (nitric oxide synthase 1)
- STK39 (serine/threonine kinase 39)
- WNK2 (WNK lysine deficient protein kinase 2)
- WNK3 (WNK lysine deficient protein kinase 3)
